# PMC10032668-mmc6.xlsx-PRM Set up-Gene Symbol

Organism: Homo sapiens
Source: Enrichr library Rummagene signatures
Set type: gene sets mined from supplementary tables of open-access papers
Resource: https://rummagene.com/

Labelled up (122):
AASDH ABCA8 ABCA9 ABLIM1 ADAM9 AFF4 AIP ANK1 AP5M1 ARMC1 ASPN ATF2 ATG13 ATG3 ATG9A ATM BFAR CDH11 CHCHD7 CHID1 CIPC CLDN12 CMC2 CNOT1 CNOT4
COA4 COBL COPS5 COQ4 CYLD DCAF11 DMPK DOCK4 DUSP26 EDEM2 EDEM3 EI24 ENY2 FAM110B FAM204A FGFR1 FKBP14 FRMD6 GATA4 GCNT2 GNB1 GPAT4 GPBP1 HIPK3 HIVEP2
HUWE1 INSIG2 KDM5A KDM5C KLF9 LRRC32 MBNL2 MEOX1 MFN1 MFN2 MGAT5 MID1 MINDY2 MTIF3 MYPN NF1 NHLRC2 NNMT NR1D1 NR2F2 NUS1 P2RY14 PACSIN2 PCDH9 PCM1
PDGFD PDGFRA PELO PGF PLXNB2 PNISR PPP1R12B PPP6R3 RAD23B RASSF4 RCBTB2 RDH10 RFC1 RHOB RIC8A RPL17 RPLP0 RPLP0P6 SEC14L1 SF3B3 SH3D19 SLC38A1 SLC39A7 SMAD1 SORBS1
STAT1 STAT6 STING1 STRAP TMEM184C TMEM259 TMEM71 TMEM87A TNFAIP2 TNPO3 TRIM26 TRIM69 TSPAN14 TXNRD1 UBL3 VPS39 VPS8 ZFTRAF1 ZNF146 ZNF267 ZNF836 ZNF841

Study: PMC10032668
